Organism: Homo sapiens
Source: Harmonizome dataset WikiPathways Pathways 2024
Set type: pathway
Association: protein-pathway associations from curated pathways
Measurement: association by literature curation

Genes (30):
IFNG, CD80, CD28, IL2RA, COL1A2, CD40, FN1, COL3A1, THBS1, LAMB1, CD40LG, IL4, TNFRSF1B, IL4R, VTN, CD86, IL5, COL1A1, IL5RA, THBS3, IL2RG, LAMB2, ZAP70, IL2, LAMC1,
LCK, LAMA5, IL2RB, TNFRSF1A, LAMC2

Set: Inflammatory response pathway
Link: https://www.wikipathways.org/pathways/WP453.html
